Set: TG(22:2(13Z,16Z)/20:1(11Z)/22:5(4Z,7Z,10Z,13Z,16Z))
Species: Homo sapiens
Database: Harmonizome dataset HMDB Metabolites of Enzymes
Link: http://www.hmdb.ca/metabolites/HMDB54453
Set type: metabolite
Association: protein-metabolite associations by manual literature curation
Measurement: association by literature curation

Genes (34):
APOC3, CD36, CEL, MOGAT3, PNLIPRP1, CPT1A, APOA4, PNLIP, MOGAT2, APOE, DGAT1, CETP, SLC27A1, CPT1B, MOGAT1, PLB1, LIPA, LPL, CES1, APOA1, PNLIPRP2, MGLL, CPT2, MTTP, APOB,
PNPLA4, LIPE, PNPLA3, LIPC, LIPF, LIPG, P4HB, APOA5, DGAT2
